NEURODEVELOPMENTAL DISORDER WITH HYPOTONIA, FACIAL DYSMORPHISM, AND BRAIN ABNORMALITIES
Rattus norvegicus, Rat Genome Database disease ontology annotations

This disease is an autosomal recessive neurologic syndrome characterized by global developmental delay with severely impaired intellectual development, hypotonia and muscle weakness, and characteristic coarse facial features. Additional features include feeding difficulties, respiratory distress, scoliosis, poor visual function, and rotary nystagmus. Brain imaging shows variable abnormalities, including enlarged ventricles, decreased white matter volume, white matter changes, thin corpus callosum, and cerebellar hypoplasia.

Identifier: DOID:9002752
Synonyms: El-Hattab-Schmidts syndrome; NEDHFBA
Parent terms: is a Neurodevelopmental Disorders; is a Muscle Hypotonia; is a Craniofacial Abnormalities; is a brain disease
Evidence codes: ISO sequence orthology

Genes annotated directly (1):
- Ppp1r21 (protein phosphatase 1, regulatory subunit 21): ISO from OMIM; ISO from ClinVar PMID:25741868
